epidermolysis bullosa simplex due to plakophilin deficiency
Homo sapiens, GenCC gene-disease validity submissions

Identifier: MONDO:0011472

Genes (1):
- PKP1 (plakophilin 1): strong (autosomal recessive, Ambry Genetics); strong (autosomal recessive, Genomics England PanelApp); strong (autosomal recessive, Labcorp Genetics (formerly Invitae)) PMID:9326952 PMID:15140237; supportive (autosomal recessive, Orphanet) PMID:19945625; 2 more
